Organism: Mus musculus
Source: miEAA, miRTarBase mature

microRNAs (1):
- mmu-miR-9-5p

microRNA set: Ncor2
